GO term: cation binding
Species: Arabidopsis thaliana
Database: Gene Ontology annotations
Description: Binding to a cation, a charged atom or group of atoms with a net positive charge.
Identifier: GO:0043169
Parent terms: is a ion binding
Child terms with annotated genes: AMP binding (3); thiamine binding (2); thiamine pyrophosphate binding (9); phosphatidylcholine binding (5); arginine binding (1); metal ion binding (2047); L-glutamine binding (1); L-leucine binding (1); S-adenosyl-L-methionine binding (1); chitosan binding (1)
Aspect: molecular function
Further genes annotated only to more specific terms: 2057
Evidence codes: IDA direct assay; IEA electronic annotation; ISS sequence or structural similarity

Genes annotated directly (3):
- AT3G25430 (Polynucleotidyl transferase, ribonuclease H-like superfamily protein): enables, ISS
- AHG2 (Polynucleotidyl transferase, ribonuclease H-like superfamily protein): enables, ISS
- GSTF12 (glutathione S-transferase phi 12): enables, IDA PMID:22201047

Genes annotated directly: enables, IEA (43):
SBE2.1, AT1G43900, WIN2, AHG1, ABI2, HAI3, AT4G31860, AT2G25070, EMB2729, AT3G62260, AT5G10740, AT1G48040, AT3G55050, HAI2, AMY1, AT3G17250, AT4G33920, AT4G38520, DBP1, AT2G30020, PP2C5, ABI1, TAP38, AT5G24940, AT5G02760,
AT5G66080, AMY2, AT3G06270, AT3G17090, PP2CG1, AT5G06750, HAB1, KAPP, AT1G07160, AT1G67820, SBE2.2, AT3G51470, AT3G12620, AT2G20050, AT3G51370, HAB2, AT5G53140, PP2CA
